Organism: Mus musculus (genes given as human orthologs)
Source: Harmonizome dataset MPO Gene-Phenotype Associations
Set type: phenotype
Association: gene-phenotype associations from phenotyping studies of knockout mice
Measurement: association by various assays depending on phenotype

Genes (7):
- ACP5 (acid phosphatase 5, tartrate resistant)
- FGFR3 (fibroblast growth factor receptor 3)
- LASP1 (LIM and SH3 protein 1)
- NPPC (natriuretic peptide C)
- NPR3 (natriuretic peptide receptor 3)
- SFRP2 (secreted frizzled related protein 2)
- VANGL2 (VANGL planar cell polarity protein 2)

Gene list: abnormal vertebral epiphyseal plate morphology
any structural anomaly of the lateral cartilaginous centers of ossification; may be found on the lateral, upper, and/or lower surfaces of the vertebrae at different times during development (Mammalian Phenotype Ontology, MP_0006394)
Link: http://www.informatics.jax.org/searches/Phat.cgi?id=MP:0006394
